inhibitory G protein-coupled receptor phosphorylation
Mus musculus, Gene Ontology annotations

The process that inhibits the signaling function of a G protein-coupled receptor by addition of a phosphate group to its third intracellular loop consensus site.

Identifier: GO:0002030
Synonyms: inhibitory G-protein coupled receptor phosphorylation
Parent terms: is a protein phosphorylation; part of desensitization of G protein-coupled receptor signaling pathway
Aspect: biological process
Evidence codes: IDA direct assay

Genes annotated directly (1):
- Camk2b (calcium/calmodulin-dependent protein kinase II, beta): acts upstream of or within, IDA (has input Chrm3) PMID:19332541
